Organism: Homo sapiens
Source: DSigDB
Evidence: text mining of abstracts

Genes named with it (1):
- ABCC10 (ATP binding cassette subfamily C member 10): PMID 24328486, 23616732, 25083129, 23891399, 24832698, 23457167

Compound: Ivacaftor
